# Sensory neuropathy type 1

Organism: Homo sapiens
Source: Enrichr library Rare Diseases GeneRIF ARCHS4 Predictions
Set type: genes associated with a disease
Resource: https://www.ncbi.nlm.nih.gov/gene/about-generif

Genes (200):
ANKRD52, CTIF, CERS2, RAB5B, ZC3H7B, NOMO2, LRP1, INF2, RUSF1, AKT1S1, PLCB3, UBA1, SORT1, SURF4, KIF1C, RAB5C, ABL1, MAN1B1, PRRC2A, AP2M1, MINK1, TEF, MTSS2, SCAF1, FLII,
LAMB2, CARM1, GCN1, CNOT12, COPG1, LAMC1, APH1A, GRINA, GTF3C1, DAG1, RANGAP1, PRKACA, SPTAN1, CLPTM1, FAM168B, SLC4A2, OGDH, CLTC, LASP1, SMTN, APLP2, DAPK3, CDC42EP1, DNAJB2, DVL1,
RRBP1, BSG, PNPLA6, LAMP1, APP, CYTH3, GANAB, MFN2, CIC, GSN, LRRC59, TOM1L2, SDF4, AGPAT3, CENPB, LMNA, GNB1, SUPT6H, ATP1A1, NOMO1, SH3PXD2A, KDM5C, TAOK2, SLC12A4, SBF1,
GIPC1, SMG5, CRTAP, SQSTM1, CSRP1, PIEZO1, BAG6, CTNNA1, PDXK, PLXNA1, MYO1C, TNS2, NCOR2, MAP3K6, LZTS2, DNAJC5, GBF1, ARHGEF11, TJP2, DYNC1H1, MPRIP, HDLBP, UPF1, NFE2L1, PLXNB2,
ZCCHC24, ACTN1, SELENON, AP3D1, CLUH, ERF, ARHGAP35, MAP4, TFE3, VAT1, CAMTA2, SPTBN1, BLTP2, INPPL1, NACC2, CDC42BPB, GALNT2, ACTN4, RAD23B, CEP170B, TMBIM1, PLEKHM2, CDK16, EHD2, ILRUN,
PTPN11, TRAF7, SCYL1, PACSIN2, TPD52L2, NIBAN2, SLC39A7, RAB11FIP5, NUCB1, PTPN23, EIF4G1, ACO2, CTNND1, INTS1, KLC2, NOP9, TMEM63B, ADAM15, SEC61A1, PKM, ATRN, SEC16A, ARF3, PLOD3, ARHGEF17,
MGAT4B, SZRD1, BOK, EIF4H, ACADVL, USP5, TMEM184B, GNB2, CAPN1, AP2B1, ATN1, WDR1, CUEDC1, PRKCSH, BCAR1, SCRIB, SNX33, BCL2L2, ZDHHC5, ATP2A2, PTPA, EXOC7, SLC27A4, NACC1, TIMP2,
P4HB, PTTG1IP, PIP5K1C, TSPAN9, FLNA, ATXN7L3, SREBF2, MYH9, CAPNS1, CD81, GPR107, CD151, FLOT1, RAB35, RAB1B, AKT1, PYGB, TBC1D9B, EPAS1, MOGS, SKI, DAB2IP, MAPKAPK2, DVL3, NDST1
